Organism: Homo sapiens
Source: ChEA3 tissue library, cervix
Content: genes co-expressed with the factor in samples of this tissue

Co-expressed genes (300):
RABAC1, COX5B, ATP5F1D, CCDC167, SERF2, UQCR11, LSM7, OCEL1, TMEM8B, NDUFA3, SCO2, GPX4, SNRPD2, CLPP, NICOL1, RP11-80H5.5, NKX2-1, EFNA2, DPM3, LRRC26, CTXN1, RPL36, LYSMD2, NUBP1, LENG1,
NKX2-8, TRAPPC2L, ATP6V0C, COX6B1, ATP6V1F, LAGE3, NDUFB4, CBFA2T3, SF3B5, CPLX1, MRPL41, CTD-2192J16.22, RNASEK, LAMTOR2, EMC6, NUTF2, RP11-342M3.2, FAM78A, RTN4RL1, NHP2, BARX1, ALKBH7, RPL35, HPD, SOX18,
GADD45GIP1, DLX3, SNCG, CHMP2A, NDUFB10, NDUFA7, TMEM160, RTN4R, AL034550.1, LSM10, FOXO6, MRPL34, GNG5, AC003006.7, CDH15, TSR3, PRRX2, KLF18, COPS9, HEY2, NME4, CHCHD10, WBP2, RTN4RL2, SYNGR3,
MRPS34, LRFN1, RPS16, NRGN, GFY, SDF2L1, GJD3, MIF, BACC1, PSMB3, PVRIG2P, POLR3K, C19orf53, CTD-2410N18.5, NDUFC2-KCTD14, NINJ1, PAF1, CYCSP6, CALY, RPRM, POLR2L, CTU1, COMT, REEP6, MLF2,
CACNG3, TLX3, TRIM6-TRIM34, SNRPD3, AC009299.5, PAFAH1B3, OTX1, SGCA, CTD-2134P3.2, ORAI1, BPIFB4, MIEN1, AC112497.1, TXN2, ATOX1, RP5-874C20.8, RP5-862P8.3, S1PR5, RP11-352E6.2, CH507-9B2.2, DNMT3L, PFDN2, RP5-1061H20.3, COX4I1, NDUFB8,
MRPS28, PRR7, ZNF296, FAM171A2, RPP21, ECH1, C19orf81, MMP15, AC006011.4, MRPL4, ELOB, ENTREP3, GATA5, LTBR, RPL3P8, CAMK2N2, SSR2, AC129492.1, CTB-50L17.10, LMAN2, TFPT, CCDC124, RHOG, DRD4, SPATC1L,
ZDHHC12, IFITM2, MFNG, TBC1D17, RPLP1P6, GSTA3, NDUFAF2, HRCT1, SRIP3, LIN7B, NHLH1, VPREB3, TICAM1, CTC-554D6.1, RP11-425L10.1, RPS15, ZMAT5, AC009065.1, EFCAB10, GDPD3, SPDYC, C6orf136, POLR2F, CTB-162E12.1, PLCB2,
TFEB, HIGD2A, GSK3A, URGCP-MRPS24, TIMM10, NDUFAF3, AC105342.1, PAK4, ECI1, RPS2P7, FDX2, SNRPGP2, NDUFAB1, TESC, PALM, GRB2, NAGA, CTD-2616J11.11, WDR83OS, PUS3, SEC61B, SYCE3, RP11-313E4.1, RTL8A, RAB5C,
RPLP2P1, COMMD9, ABCC11, AMHR2, NUDT1, AP2S1, ANKRD11, BRI3, TRIR, MEF2B, USP2, DHRSX, ZNF579, TNIP2, OAZ1, PEMT, RTL8C, UBA52, PPIB, MRPL32, CYB5R3, PDCL3, CCDC169-SOHLH2, NAA38, ISL2,
TALDO1, MAGEB6, CTD-2008P7.6, RPS23P8, FAM174C, CLP1, NDUFA13, SNU13, SYT7, AC006539.2, CDKN2A, ENTPD2, PPP1R17, WNT6, OAF, RP11-831H9.11, RP11-697E2.7, RP1-179P9.3, MTCP1, AKT1S1, ZNRF2P1, RP9, CCDC116, ITPKA, MRPL55,
NXPH4, CCDC107, C11orf98, RPL6P2, ATP6V1C2, MGST3, MRPS26, VKORC1, MRPS21, NAT1, EXOSC4, CLTB, CTAG2, TUBB8P5, RBMXL2, NDUFA2, GIP, RTN2, TSEN34, LYPD3, UQCC6, CD207, HOXC13, MRPL14, INPP5J,
RRAS, MCOLN1, RPL11, RP11-159J3.1, NRTN, MTND1P15, PLPPR2, GET3, RHOT1P3, CCNO, POMGNT2, HOXD4, H3P44, IL10, CSAG4, BLVRA, DBI, CTD-3148I10.9, JOSD2, SHD, SAP18, CBR1, RP11-323I15.2, CLDND2, CXorf58

Transcription factor: MYPOP (Myb related transcription factor, partner of profilin)
